microRNA set: rhombomere 6 development (GO:0021572)
Species: Mus musculus
Database: miEAA, GO Annotations indirect mature

microRNAs (7):
- mmu-miR-155-5p
- mmu-miR-466i-5p
- mmu-miR-877-5p
- mmu-miR-5132-5p
- mmu-miR-466d-5p
- mmu-miR-466k
- mmu-miR-466l-5p
